# ACTH

Organism: Rattus norvegicus
Source: miEAA, SM2miR mature

microRNAs (8):
rno-miR-132-3p, rno-miR-182, rno-miR-183-5p, rno-miR-212-3p, rno-miR-214-3p, rno-miR-27a-3p, rno-miR-503-5p, rno-miR-96-5p
